# half bridge of mitotic spindle pole body

Organism: Candida dubliniensis CD36
Source: Gene Ontology annotations
Aspect: cellular component
Evidence codes: IEA electronic annotation

Structure adjacent to the plaques of the mitotic spindle pole body.

Genes annotated directly: located in, IEA (4):
TUB4 CD36_32280 SPC98 CD36_29310

Identifier: GO:0061496
Parent terms: is a half bridge of spindle pole body; part of mitotic spindle pole body
